Organism: Mus musculus
Source: Gene Ontology annotations
Aspect: biological process
Evidence codes: IDA direct assay; IEA electronic annotation; ISO sequence orthology; ISS sequence or structural similarity

Genes annotated directly (4):
- Cybb (cytochrome b-245, beta polypeptide): involved in, ISO; IEA
- Hif1a (hypoxia inducible factor 1, alpha subunit): acts upstream of or within, IDA PMID:8470821
- Pdk1 (pyruvate dehydrogenase kinase, isoenzyme 1): involved in, ISS; IEA; ISO
- Pdk3 (pyruvate dehydrogenase kinase, isoenzyme 3): involved in, ISS; IEA; ISO

GO term: hypoxia-inducible factor-1alpha signaling pathway
The series of molecular signals mediated by hypoxia-inducible factor (HIF1) in response to lowered oxygen levels (hypoxia). Under hypoxic conditions, the oxygen-sensitive alpha-subunit of hypoxia-inducible factor (HIF)-1 dimerizes with a HIF1-beta subunit (also called ARNT or aryl-hydrocarbon-receptor nuclear translocator), translocates to the nucleus and activates transcription of genes whose products participate in responding to hypoxia.
Identifier: GO:0097411
Synonyms: HIF1alpha pathway; hypoxia-inducible factor signaling; hypoxia-inducible factor-1alpha signalling pathway
Parent terms: is a intracellular signal transduction; part of cellular response to hypoxia
